Organism: Caenorhabditis elegans
Source: WormBase anatomy annotations

Genes expressed here (3):
- ptr-10 (SSD domain-containing protein): WBPaper00031917 | enriched, WBPaper00065841
- ram-5 (ZP domain-containing protein): enriched, WBPaper00065841 | uncertain, WBPaper00004197
- ztf-6 (Zinc finger protein ztf-6): WBPaper00053268

Genes expressed here: enriched, WBPaper00065841 (198):
aagr-4, abch-1, abcx-1, abu-12, abu-13, acn-1, acs-3, agmo-1, atf-2, atf-8, B0393.5, B0403.5, bed-3, blmp-1, bus-10, bus-24, C01B10.11, C05D9.4, C06E7.4, C06G1.1, C07E3.10, C08G9.2, C11H1.5, C11H1.9, C15F1.2,
C16B8.2, C18D11.1, C26B9.3, C30G12.4, C34C12.6, C35A11.2, C36B7.5, C49H3.16, C52G5.2, cdh-3, ceh-30, ceh-43, che-14, col-105, col-109, col-111, col-113, col-14, col-154, col-173, col-174, col-177, col-186, col-33, col-34,
col-48, col-61, col-68, col-69, col-89, col-97, cpg-22, cpg-23, cpn-2, cuti-1, cutl-17, cutl-20, cutl-21, cutl-24, cutl-28, cutl-29, cutl-4, cutl-8, cutl-9, daf-6, dbd-14, dbd-15, dbd-5, dbd-7, dbd-8,
dbd-9, dex-1, dhs-16, dhs-5, dpy-13, dpy-31, dyf-4, eat-20, elf-1, F01D5.6, F10D11.6, F18E9.4, F32D8.7, F33A8.7, F33D4.6, F36H1.11, F39D8.3, F44E2.4, F46G11.2, F56B3.2, F56D3.1, F57F5.3, F57G12.2, F58E6.13, F59F5.7,
fshr-1, grd-12, grd-16, grh-1, grl-12, grl-18, H03E18.1, H10E21.4, hhat-1, hil-7, hpo-36, igcm-1, jud-4, K02G10.15, K03H9.3, K12G11.6, let-4, let-653, lgc-21, lgc-27, lin-26, lin-42, lipl-6, lips-3, lips-7,
lips-9, lon-8, lpr-1, lpr-3, lpr-4, lpr-5, lpr-6, ltd-1, M03E7.2, M03F4.6, mab-7, mam-5, mam-8, mboa-1, mlt-8, mlt-9, mltn-13, mua-3, nas-13, nas-7, nhr-25, noah-2, nsy-4, oac-46, paqr-3,
phlp-2, pqn-35, ptr-1, ptr-15, ptr-16, ptr-17, ptr-18, ptr-2, ptr-4, pugs-4, qua-1, R02E4.3, R03H10.2, R05G9R.1, R07E5.4, R08A2.5, R102.11, rig-4, sem-2, spi-1, spp-13, sqt-3, sru-27, suro-1, T06D8.10,
T13C2.2, T16G1.2, T17H7.7, T19A5.3, T19B10.2, txdc-12.1, W02F12.8, W06A11.1, W09G12.10, wrt-6, Y105E8A.13, Y18H1A.9, Y32G9B.1, Y38H6A.5, Y45F10D.14, Y46G5A.29, Y48G8AL.12, Y48G8AL.16, Y53F4B.27, Y54F10AM.6, Y71G12B.25, ZK154.1, ZK84.1

Structure: PDEshL
Sheath of PDE
Identifier: WBbt:0004371
Parent terms: is a posterior lateral left ganglion; is a PDE sheath cell; part of postdeirid sensillum left
